MP_ENHANCED_PAIRED_PULSE_FACILITATION
Mus musculus, MSigDB 2026.2.Mm, Mammalian Phenotype Ontology

increase in the response of central synapses when activated twice in rapid succession; indicative of defects in short-term plasticity due to greater increase of neurotransmitter release at the second stimulus

Exact source: MP:0002919

Members (35):
Fgf22 C3 Unc13c Stxbp5 Rab3gap1 Shisa9 Snap25 Tnik Ip6k1 Snap91 Foxp2 Vamp2 Snph Nexmif Btbd9 Ptprd Stx1a Syt2 Cacna1a Add2 Dlg4 Rimbp2 Ehmt1 Mapt Syn1
Cyfip1 Ston2 Chrd Bace1 Rims1 Cspg5 Slc8a2 Ptn Gdi1 Spred1
